Phenotype: abnormal inferior vena cava topology
Species: Mus musculus
Database: Mouse Genome Informatics, Mammalian Phenotype annotations of single-gene genotypes
Description: abnormal position of the inferior vena cava
Identifier: MP:0020485
Synonyms: abnormal inferior caval vein topology; abnormal IVC topology
Parent terms: is a abnormal inferior vena cava morphology
Child terms with annotated genes: left sided inferior vena cava (4)

Genes whose perturbation gives this phenotype (2):
- Rpgrip1l (Rpgrip1-like): Rpgrip1l<tm1a(EUCOMM)Wtsi>/Rpgrip1l<tm1a(EUCOMM)Wtsi>
- Tcf7l2 (transcription factor 7 like 2, T cell specific, HMG box): Tcf7l2<tm1a(EUCOMM)Wtsi>/Tcf7l2<tm1a(EUCOMM)Wtsi>

Further genes annotated to more specific terms (4):
- B9d2 (B9 protein domain 2)
- Cfap45 (cilia and flagella associated protein 45)
- Pierce1 (piercer of microtubule wall 1)
- Zic2 (zinc finger protein of the cerebellum 2)
